# Pla2r1

Organism: Mus musculus
Source: miEAA, miRTarBase mature

microRNAs (7):
- mmu-miR-140-5p
- mmu-miR-196a-5p
- mmu-miR-196b-5p
- mmu-miR-329-3p
- mmu-miR-362-3p
- mmu-miR-546
- mmu-miR-876-3p
